FOXJ2 (forkhead box J2)
Homo sapiens, ChEA3 tissue library, retina

Content: genes co-expressed with the factor in samples of this tissue

Co-expressed genes (300):
SRRM1 TMEM131 BRD4 SERTAD2 LARP1 RAB5B CCNK STX16 MLXIP MLEC SPPL3 SAP130 BRPF3 SCAF4 CRTC2 BCORL1 WNK1 MED1 PROSER1 EIF5B SNAP29 AMMECR1L WIPF2 PLAGL2 RGP1
PITPNB GATAD2B XPO7 HIF1AN PTPN12 MAMLD1 NRDC SEC16A AP2B1 STAU1 SPRED2 PABPC1 OSBP CTNND1 ZBTB2 PPP2R2A LASP1 FNBP1 PCBP2 PSMD11 PATL1 CCDC93 CREBBP TGOLN2 BAZ2A
MARK2 CSNK2A1 MTF1 TAB2 RAB14 PDPR SAMD4B TOP1 ARFGEF3 CHAMP1 EIF1 ATXN1L ATF7 MAST2 SF1 ARCN1 SGPL1 ELAVL1 PAK2 SOS1 RAPH1 PIK3CD RAC1 ZFP91 CDC42SE1
IPO8 SRRM2 PSME3 ATP8B2 CNOT3 AIDA UBP1 PHF13 CTNNA1 FMNL3 RAET1K HCFC1 RALA RUBCN ANKHD1-EIF4EBP3 USP14 POLR2A ZCCHC14 ATXN2L RRAGC DENR HMGXB4 KHSRP TBX19 GIT2
LL22NC03-80A10.6 TIAL1 FBXW10B SETD1B IGF2BP2 LRRFIP1 DLGAP4 SEPTIN2 EFCAB14 MIEF1 RIMOC1 WDR26 NSMAF UBE2H SATB2 ZDHHC3 CD2AP ACVR1 ANKRD52 PRRC2C CNOT1 MOB1A JOSD1 HNF4G BRD2
RNF114 JHY OCRL CAPRIN2 IQGAP1 HECTD3 UBAP2L UBE2V1 TRERF1 EP300 OTUD4 DCAF5 MYADM RB1 MED14 RAB3B CCDC117 NUS1 CALU SEL1L PLBD2 ZSCAN22 STARD4 MBD6 RAPGEF1
EDEM1 TAF15 ARHGEF2 B4GALT5 TNRC6A CUL4B CSNK1D RCOR1 USB1 FBXW2 ZNF384 NFIC MORC2 MAPK1IP1L MAPRE1 PPP2R3A PTP4A2 LARP4B SETD1A CYB561D1 PTPN14 FBXW8 PHACTR4 CERT1 TMEM39A
TBC1D22B KMT2B PSME4 CHMP4C PALLD SLC7A1 LUZP1 HECA UBQLN4 UBE2A IFNA20P OXSR1 MTCL2 PKNOX1 ANKRD11 TULP3 SLC36A1 CGB7 CAPZB CTA-246H3.11 MAP4K4 SPRING1 SCD WWC3 FAM53C
MAST3 CCDC50 MARCHF5 GID4 STK4 GARS1 SLC25A37 RALGAPB ASAP1 GFPT1 HUWE1 SPRY3 CIZ1 GFI1 AC093162.5 EIF3A ZNF703 TMED7-TICAM2 FOXJ3 RNF10 DIAPH1 WASF2 MAP4K5 YTHDF2 GP1BA
MIDN CASP2 CCNI PTPRE SEC61A1 TMBIM6 RASSF3 TCF7L2 HACD2 STK38 SLC67A2 EIF1AD ATF3 IGF2R TRPS1 SLC31A1 NFATC2 YTHDF3 RAB22A EIF4G3 TRIP12 SLC25A43 ARPC2 KPNA6 CMIP
ERC1 DNAJC13 ADM2 GLIS3 SP1 BICRA SNX30 TEP1 SRP68 CEBPG HDIP1 DYNC1LI2 DCAF10 RPL18AP7 GSPT1 SRRD PRKACA HSP90B1 ADCY6 TSLIG3A PTBP3 PIP4K2A CDK11A MYO1C FERMT2
UFM1 MPZL1 CHRAC1 FCHSD2 JAZF1 CTDSP2 CDC16 EIF5 METTL4 HGSNAT AC255361.1 TBC1D20 TSSK3 CHAC1 ETF1 ZSWIM9 GANAB IRS2 GPATCH8 WIZ ATP2A2 USP48 EPG5 AHCYL1 ASAP2
